Gene class: Blood expression cluster 28: Neutrophils - Unknown function
Species: Homo sapiens
Database: Human Protein Atlas

Genes (118):
TBC1D3L, RAB7A, AP1G1, IFIT1, OSTM1, HGD, WAC, HGS, NMI, BCL2L11, RNF185, PIGB, RETREG2, NOTCH2NLR, PPP1R15B, MX2, GBP2, IFI6, BACH1, ISL2, UBAP1, HSPA6, MTMR6, HECW2, DDX60L,
NQO2, MCMBP, RBCK1, SPACDR, ATF6, NABP1, ACBD5, PREX1, H2BC15, CDC42, ANGPT1, HOXA1, PTPRC, MYO1F, TOR1B, ASF1B, FLCN, XRN2, SLC9A8, SRXN1, RAP2C, FFAR3, ECD, NBEAL2, CNEP1R1,
SLC16A6, PFKFB3, RNF149, KIAA0319L, YPEL5, RAP1B, ARL15, SAMD8, NT5C2, CSDE1, ACSL4, DPH3, PELI1, GRAMD1A, SLC49A4, UBE2R2, CAPZA2, CALCOCO2, CDC42EP3, PCYT1A, GNA13, UBXN2B, LY96, GK, PRKAR1A,
ZNF487, TAP2, BCL6, TANK, MOB3A, HNRNPH2, SLC6A6, CLIP1, RCBTB2, LRRK2, VMP1, DYNC1LI2, IRAG1, TNFSF10, DOCK4, NEDD9, BEST1, C5AR1, ATXN1, HCAR3, SNX11, SUPT4H1, HCAR2, SLC25A44, KLHL2,
DTX3L, DCP2, KCNJ2, LRRC32, XAF1, GGT1, CARHSP1, APOL2, CASP4, HACD4, NFE2L2, CPEB4, RNF13, IL1B, IGSF23, FPR2, CASC3, PARP9
